serotonin-gated monoatomic cation channel activity
Sus scrofa, Gene Ontology annotations

Enables the transmembrane transfer of a cation by a channel that opens when serotonin has been bound by the channel complex or one of its constituent parts.

Identifier: GO:0022850
Synonyms: serotonin-activated cation-selective channel activity; serotonin-gated monoatomic cation-selective channel activity
Parent terms: is a transmitter-gated monoatomic ion channel activity; is a ligand-gated monoatomic cation channel activity; is a serotonin receptor activity
Aspect: molecular function
Evidence codes: IBA biological aspect of ancestor; IEA electronic annotation

Genes annotated directly (5):
- LOC100156142 (5-hydroxytryptamine receptor 3C-like): enables, IBA
- HTR3A (5-hydroxytryptamine receptor 3A): enables, IBA; IEA
- A0A287A3M1: enables, IBA
- HTR3B (5-hydroxytryptamine receptor 3B): enables, IBA; IEA
- HTR3C: enables, IBA; IEA
